beta-1,4-mannosylglycoprotein 4-beta-N-acetylglucosaminyltransferase activity
Macaca mulatta, Gene Ontology annotations

Catalysis of the reaction: UDP-N-acetyl-D-glucosamine + beta-D-mannosyl-R = UDP + 4-(N-acetyl-beta-D-glucosaminyl)-beta-D-mannosyl-R.

Identifier: GO:0003830
Parent terms: is a acetylglucosaminyltransferase activity; is a catalytic activity, acting on a glycoprotein
Aspect: molecular function
Evidence codes: IEA electronic annotation

Genes annotated directly (1):
- MGAT3 (beta-1,4-mannosyl-glycoprotein 4-beta-N-acetylglucosaminyltransferase): enables, IEA
